GO term: macrophage chemotaxis
Species: Macaca mulatta
Database: Gene Ontology annotations
Description: The movement of a macrophage in response to an external stimulus.
Identifier: GO:0048246
Parent terms: is a leukocyte chemotaxis; is a macrophage migration
Aspect: biological process
Evidence codes: IBA biological aspect of ancestor; IEA electronic annotation; ISS sequence or structural similarity

Genes annotated directly (7):
- CCL3 (chemokine (C-C motif) ligand 3): involved in, ISS
- CORO1C (coronin 1C): involved in, IEA
- CXCL17 (C-X-C motif chemokine ligand 17): involved in, IBA; IEA
- EDN2 (endothelin 2): involved in, IEA
- EDNRB (endothelin receptor type B): involved in, IEA
- LGALS3 (galectin 3): involved in, IBA; IEA
- TAFA4 (TAFA chemokine like family member 4): involved in, IBA; IEA
